# striated muscle cell development (GO:0055002)

Organism: Caenorhabditis elegans
Source: WormEnrichr library GO Biological Process 2018
Set type: genes annotated to a Gene Ontology biological process

Genes (10):
- tmd-2 (Tropomodulin)
- unc-52 (Basement membrane proteoglycan;Basement membrane-specific heparan sulfate proteoglycan core protein;Ig-like domain-containing protein)
- pat-4 (Integrin-linked protein kinase homolog pat-4)
- csk-1 (Serine-threonine/tyrosine-protein kinase catalytic domain-containing protein;Tyrosine-protein kinase csk-1)
- pat-3 (Integrin beta pat-3)
- unc-94 (Tropomodulin)
- pat-6 (Paralyzed arrest at two-fold protein 6)
- rnf-5 (E3 ubiquitin ligase rnf-5;RING finger protein 5;RING-type E3 ubiquitin transferase)
- cst-1 (Serine/threonine-protein kinase cst-1 37kDa subunit)
- unc-98 (Zinc finger protein unc-98)
